Regulator: mmu-miR-146b-3p
Species: Mus musculus
Database: RegNetwork

Targets (9):
- Dolpp1 (dolichyl pyrophosphate phosphatase 1)
- Axin2 (axin 2)
- Inpp4b (inositol polyphosphate-4-phosphatase, type II)
- Peli3 (pellino 3)
- Rasgrp2 (RAS, guanyl releasing protein 2)
- Tln1 (talin 1)
- Usp19 (ubiquitin specific peptidase 19)
- Nfkbil1 (nuclear factor of kappa light polypeptide gene enhancer in B cells inhibitor like 1)
- Dmtf1 (cyclin D binding myb like transcription factor 1)
